male meiosis I
Canis lupus familiaris, Gene Ontology annotations

A cell cycle process comprising the steps by which a cell progresses through male meiosis I, the first meiotic division in the male germline.

Identifier: GO:0007141
Synonyms: male meiosis I nuclear division
Parent terms: is a meiosis I; is a male meiotic nuclear division
Aspect: biological process
Evidence codes: IBA biological aspect of ancestor; IEA electronic annotation

Genes annotated directly (2):
- MEIOC (meiosis specific with coiled-coil domain): involved in, IBA; IEA
- RPL10L (ribosomal protein L10 like): involved in, IBA

Genes annotated directly: involved in, IEA (9):
- BRDT (bromodomain testis associated)
- DNMT3L (DNA methyltransferase 3 like)
- FOXJ2 (forkhead box J2)
- FOXJ3 (forkhead box J3)
- ING2 (inhibitor of growth family member 2)
- LOC119863904 (zinc finger and SCAN domain-containing protein 21-like)
- MEIOB (meiosis specific with OB-fold)
- SLC25A31 (solute carrier family 25 member 31)
- TDRD9 (tudor domain containing 9)
